Glucosephosphate isomerase deficiency
Homo sapiens, Enrichr library Rare Diseases AutoRIF Gene Lists

Set type: genes associated with a disease
Resource: https://amp.pharm.mssm.edu/geneshot/

Genes (64):
ABI3, ABO, ADA, AGA, AK2, APCS, BCR, BTF3, C3, C4B, C5, C6, CBS, CD22, CD28, CD4, CD40, CR1, CR2, CXCR5, CYBB, ERN1, F2, FST, G6PD,
GLA, GLO1, GPI, GPT2, HBD, HP, HPRT1, IFI30, IL33, IL33R, KCNN4, KIT, LRP6, MMP3, MPI, MSR1, MTOR, NCF1, NLK, PADI4, PGLS, PGM1, PGM2, PIEZO1, PIP,
PRX, REG3A, RPIA, SH2D1A, SOST, TALDO1, TCF3, TF, TG, TKT, TNF, TNFSF11, TPR, TRAF1
